Organism: Mus musculus
Source: Enrichr library Allen Brain Atlas
Set type: genes expressed above or below the brain average in a brain structure
Resource: http://www.brain-map.org/

Up-regulated or higher (301):
Clmn Cd8b1 Chrna4 Fryl Stag3 Phactr4 Bok Rims3 Zscan5b Prdm6 Rab37 Ier3 Entrep1 Mex3c Ero1b Arsj Lypd6 Slc29a1 Chst3 Chrnb2 Wnt5b Slc23a2 Ptpn4 Kcnc2 Samd5
Zp2 Actl9 Cacng5 Lrrtm1 Slc36a2 Ces5a Necap2 Wfdc1 Stoml3 Syt7 Axin2 Gtf2ird1 Chml Gss B4galt5 Stx5a Osbpl3 Smtn Bpifa1 Cacnb2 Ddah1 Nell1 Prss57 Galk2 ZNF665
Ptger3 Zscan21 Tdp1 Tspan33 Clec14a Btbd16 Hsf2bp Snapc2 Arhgef2 Srgap1 Il9r Tbc1d25 Syt9 Gdpd5 Cenpp Atpaf1 Cck Pdp1 Extl3 Cdyl Megf9 Tsks Shisa9 LHFP Kitl
Nudt13 Tiparp Chst2 Cd93 Disp3 Pstpip1 Kcna4 Akap13 Epha2 Mrps28 Slitrk6 Scube2 Fen1 Adgrf5 SLCO1B3 Nherf1 Ncapg Rgs16 Adarb2 Klk10 Oaz3 Xylt2 Grm1 Kcnj9 Avpi1
Efna4 Phactr2 Edil3 Sdk2 Slc12a8 Klhl25 Rhobtb3 Septin10 Irf6 Apold1 Adarb1 Ccdc136 Rora Lef1 Prap1 Gip Ptpn11 Amotl1 Lss C4ORF51 Opn3 Col15a1 Zdhhc22 Tafa4 Nrip3
Ppie Plcb4 Sema5b Prkcd Cacna1g Tlcd4 Ghdc Tektl1 Bpifb3 Gabrb2 Gpr153 Grik1 Ctnna2 Vash2 Agfg1 Shisal1 Hexim1 Cachd1 Adamts19 Alk Fam110b Sytl3 Acsl3 Bace2 Fam20c
Trip13 Epha1 Otop3 Gtf2h4 Cd44 Zfp14 Taf1 Slitrk3 Cldnd2 Il15ra Rbms3 Adgrf1 Secisbp2l Slc4a9 Adamts15 Dipk1c Prkg2 Gabra4 Gfra4 Grid2ip Lcp2 Snx29 Irag1 Loxl3 Pakap
Ctnnd1 Txnrd1 Tnnt1 Gjc1 C9ORF152 Kremen2 Ctrc Cacna1c Pou5f2 Cbln2 Hlf Zfp423 Fkbp10 Plekhg1 Rpgr Ywhaq Ttc19 Tcf7l2 Nme6 Cavin4 Prc1 Ddx20 Rrad Rasl11a Afap1
Sash1 Lsm11 Tmem163 Gpr12 Zmat4 Shisa6 Stxbp6 Vangl1 AIM1 Ptpn3 Mrpl51 Ramp3 Nkd1 BOD1L1 Rims2 Cnksr3 Slfnl1 Fzd5 Nt5dc3 Ccdc28b Rorb Senp8 Tsga13 Gckr Ntng1
Plin1 Oxnad1 Plcxd2 Wnt4 Angptl2 Tiam1 Rgs8 Rnf220 Ddx4 Paqr8 Clic6 Eml1 Dio1 Dpy19l2 C2ORF88 Zfp804a Ctif Tanc1 Slc22a2 Shd Lypd6b Ppp2r5d Slc25a37 Creg1 Gng3
Abhd12b Kntc1 Ppard Spock3 KIAA1804 Tspan14 Ociad2 Myo15a Or1j1 Gabrd Hoxd9 Ift57 Insc Ybey Sh3d19 L1cam Gdf11 Th Amn Clcf1 Ywhah Vac14 Elmo1 Ankrd34c Adamts1
Scarf1 Synj2 Mical2 Stmn4 C16ORF96 Arhgap29 Cit Myo1b Calcr Socs6 Aoc3 Cbln4 Sptlc2 Fgf16 Prkd1 Lrtm2 Hes3 Vav3 Lhfpl2 C9ORF142 Sorbs1 Mgst3 Cemip2 Spats1 Eml3
Gpr4

Down-regulated or lower (300):
Abhd5, Acrv1, Acvr2a, Adam11, Adamts12, Adgra3, ADH1C, Adra2c, Aebp1, Agfg2, Akr1b1, AKR1C3, Akr1d1, Aldh16a1, Aldh4a1, Alox12b, Alppl2, Amigo3, Ankrd35, Aox1, Aqr, Armc2, As3mt, Asb11, Ascc3,
Aste1, Atl2, Atp13a3, Atp6v0a4, Aurkc, Bcr, Bmp2k, Boll, Btg3, Btk, C12ORF60, C15ORF43, C17ORF67, C17ORF89, C18ORF54, C1ORF228, C2ORF50, C6ORF165, Carm1, Cblc, Ccr8, Ccrl2, Cct6b, Cdc14b, Cdh23,
Cenph, Cep192, Cep68, Cfi, Chchd6, Chlsn, Chst15, Cnr1, Commd1, Cox17, Cripto, Crispld1, Ctdspl, Cul7, Cyp24a1, Ddah2, Dennd3, Dhrs7, Dhx29, Dkkl1, Dmc1, Dmrtb1, Dnaja4, Dnase2a, Dpp3,
Dpy19l4, Dtna, Dtymk, Eif4enif1, Elf3, Epgn, Ephx1, Ercc6l, Ern1, Exph5, Fabp6, Fbn1, Fcer1g, Fgf6, Fhad1, Frem2, Fscn2, Fuz, Fxyd1, Gab2, Gabra2, Galnt7, Gata4, Gbp7, Gca,
Gcc2, Gcnt2, Gcsh, Gdf9, Get4, Gfap, Gfus, Glyctk, Gns, Gpam, Gpr135, Gpr156, Gpr45, Gpr87, Gsc, Gtf2e2, Guca1a, Gucy2d, Heatr3, Hhat, HIST1H2BI, Hoxd8, Hpcal1, Hps4, Hs1bp3,
Hsd17b14, Hspb3, Hspb8, Hunk, Ifit1bl2, Ifne, Igfbp6, Il1rapl2, Inhbc, Ints8, Islr, Jam2, Kbtbd2, Kera, Klhl8, Krt24, Krtcap2, Lair1, Laptm4b, Layn, Lclat1, Lctl, Lep, Lgals3, Lgi4,
Lifr, Liph, Loxl1, Lrit1, Lrrc18, Lrrc8a, Lrrk2, Mapk15, Marchf4, Mcts1, Mdc1, Cblif, Mmd2, Mmp11, Mpped2, Mrap2, Mrgprx3-ps, Mrpl24, Mrps18c, Mylip, Myorg, Nagk, Ndst3, Nek8, Neurl1a,
Nfil3, Nfya, Nid1, Nlrc4, Ntsr1, Nubp2, Nxn, Nynrin, Odad4, Onecut2, Or4d5, Or5i1, Otor, Oxa1l, Pabpc4, Pacrgl, Padi1, Pafah2, Palmd, Pcdhac1, Pde11a, Pgr, Pid1, Plscr1, Pop5,
Ppil1, Ppil6, Ppp2r1b, Prdx6, Prkaa2, Prkx, Prlhr, Prr23a1, Prss22, Psmd12, Pspn, Rabl3, Rbbp8, Rbm47, Rbp1, Rfx3, Rhbdd1, Rhpn1, Rnf139, Rnf41, Rnps1, Rpap1, Rpl12, Rps6ka2, Rspo2,
S100a6, Sall3, Sell, Senp1, Sfrp1, Sh2d1a, Sh3tc1, Sim1, Slc15a3, Slc30a10, Slc35d1, Slc39a12, Slc67a2, Slc6a19, Slc7a1, Smagp, Sned1, Snta1, Snx11, Snx5, Sox6, Sp110, Spef2, Ssbp3, St8sia4,
Ston2, Suox, Surf4, Syt5, Taar6, Tada2a, Tas2r146-ps1, TAS2R7, Tex22, Tfap2b, Tg, Thbs2, Thumpd2, Tigd3, Tigd4, Tle4, Tlr8, Tm2d2, Tmco4, Tmem101, Tmem178, Tmem185b, Tmem190, Tmem69, Tmtc1,
Tnip3, Tor1a, Trp53i13, Trpc6, Trpv1, Trpv2, Tspan8, Tst, Ttr, Uggt2, Utrn, Vsig10l, Wdhd1, Wnt5a, Xbp1, Xrn1, Ybx2, Ythdf2, Zbbx, Zbtb7c, Zdhhc13, Zdhhc21, Zfp474, ZNF184, ZNF446

Gene list: posterior intralaminar nucleus
